Organism: Gallus gallus
Source: Gene Ontology annotations
Aspect: biological process
Evidence codes: IEA electronic annotation; ISS sequence or structural similarity

Genes annotated directly (1):
- CAPN3 (calpain 3): involved in, ISS

Genes annotated directly: involved in, IEA (4):
- A0A8V0ZI40
- FN1 (fibronectin 1)
- ITGB1 (integrin subunit beta 1)
- RYR2 (ryanodine receptor 2)

Further genes annotated to more specific terms (1):
MYOG

GO term: response to muscle activity
Any process that results in a change in state or activity of a cell or an organism (in terms of movement, secretion, enzyme production, gene expression, etc.) as a result of a muscle activity stimulus.
Identifier: GO:0014850
Parent terms: is a response to activity
Child terms with annotated genes: response to muscle activity involved in regulation of muscle adaptation (1)
